Organism: Homo sapiens
Source: Harmonizome dataset GO Biological Process Annotations
Set type: biological process
Association: gene-biological process associations from curated gene annotations
Measurement: association by literature curation

Genes (34):
SRC PDGFC IQGAP1 JAK2 ABL1 VEGFA PDGFRL PDGFRA ZFAND5 PLEKHA1 RAPGEF1 ABL2 BCR SGPL1 GAB1 PIK3C2A PDGFA PTPRJ NRP1 ARID5B PTPN11 PDGFB PTPN1 PDGFRB PLAT
TXNIP PTEN FER BCAR1 CSRNP1 TIPARP MYO1E RGS14 PDGFD

Gene list: platelet-derived growth factor receptor signaling pathway
The series of molecular signals generated as a consequence of a platelet-derived growth factor receptor binding to one of its physiological ligands. (Gene Ontology, GO_0048008)
Link: http://amigo.geneontology.org/amigo/term/GO:0048008
